FOXI1 (forkhead box I1)
Homo sapiens, ChEA3 tissue library, circulatory

Content: genes co-expressed with the factor in samples of this tissue

Co-expressed genes (300):
RPS17P15, SERPINB8P1, RP11-803B1.3, GUCA2B, RP11-321E2.13, RP11-98P2.1, SLC15A5, BANF1P5, PSG1, PNCK, SAR1AP4, RPL23AP45, RPS29P2, KIRREL3, RP11-508N22.6, RBM22P13, ISM2, AL133247.3, CTC-360J11.5, RP11-74M13.6, RP11-508N22.11, SBK2, RP3-435K13.1, DMRTA2, TNFRSF8,
RTP3, ALDH1B1, ARNT2, OR52B4, FAM90A20, HCG4P8, FOXG1, ASB5, AC006994.3, APOC3, MOK, OR7E154P, TAC3, NOX3, GBA3, RP11-758N13.3, DUX4L33, RP11-162O14.1, RP11-162O14.2, SLC7A4, NPY4R, TOMM20P3, DDX39BP2, ICAM5, PARP4P3,
OR10Q1, MTND3P16, PGGT1BP1, FAM90A11, HAS3, PRKD1, PSG3, MT3, LMOD1, CEACAMP11, RP11-19N8.3, SYNC, CPXM2, CEMIP, BDNF, TPPP2, AC007253.1, YWHAQP7, ANKRD13A, NIPA1, SNX18, XXBAC-BPGBPG34I8.1, FABP6, ZNF736P7Y, RP11-163G10.4,
RP11-136C24.1, MYOZ1, IGFL3, GREM1, OR7E136P, FGF11, AC127383.1, GAS6, OR1L3, NPY4R2, ARSFP1, KCNK2, FAM228A, CTC-451A6.5, DRAM1, ANKRD62P1, IGKV1OR2-108, RP5-965K10.3, CYB561A3, KRT8P26, VEGFC, AC055876.1, RFTN1, FBLN7, FAM90A24,
HPD, TRDV3, C1QTNF1, RP11-119D9.4, WFDC6, RP3-339A18.3, RP11-1021O19.2, WFIKKN2, TAGLN, SYT14P1, RP11-1070B7.2, YAP1P2, RP11-495P10.9, ALDOC, OR5B12, CA12, TAAR1, AVEN, MRGPRD, TPCN1, SIRPA, TGFBR3L, ELOVL3, SPMIP9, CLUHP10,
CSF1, AGA, SPEG, LHPP, GSTA8P, FEM1AP2, RP11-1036E20.7, TP53TG3C, ALPL, HACD2, WFDC10B, CNN1, FRMPD4, KLHL5, CNTN3, ASPHD1, SLC13A3, MFGE8, NTAN1P3, LOC102724560, LTF, DIPK1A, SEZ6L2, RP11-1E11.1, COX5BP7,
DCAF13P2, KRTAP1-5, POFUT2, SEL1L2, GSDME, TMEM132B, CEACAMP8, RP11-210H10__A.1, CXADRP3, SH3RF2, LRRC72, RP11-1070A24.1, SAA2-SAA4, NUAK2, CD200, UBL5P4, MFF, CNTNAP1, SOWAHD, MYL9, WFDC13, COL6A2, RP11-63E5.1, WNK4, ICAM1,
HEG1, OR51B4, MROH2A, AC007237.2, XG, HEPHL1, SLC25A6P5, IFNWP19, HHIPL1, ATP6V1B1, ERCC2, ZNF603P, SNRPCP13, ANO3, RP11-578F21.10, OSCAR, RP11-629O1.4, CTD-2575K13.6, RP11-302B13.5, IL24, MBL3P, PCSK7, TBATA, GS1-259H13.13, CDCP1,
RP11-548K12.6, SCG5, ZP1, DAB2, FAM25BP, AC090018.1, MAP6, MTCO2P16, ASIC1, GBE1, PSG7, SRF, ATXN10, SIDT2, FAM90A26, C3, C1orf198, PSG5, SLC2A10, FAM162A, TSKS, UST, LOXL1, ADORA2BP1, MTCO3P43,
IGLL3P, IL6, FZD2, AC126544.4, DEFB109B, BAMBI, TMEM31, USP40, EFEMP2, EIF3EP1, DDAH1, TPM2, CDKN1A, RP11-404P21.8, MCF2, TENM2, RECK, STBD1, GPR176, LGALS3BP, CCN1, ENO2, AC008069.2, EPPK1, SSC5D,
SERTAD2, NSF, TESK1, EMILIN1, RP11-323I15.3, AK4P1, OXTR, GAST, CERCAM, SCML2P2, RUSC2, BAG2, ORMDL3, CABYRP1, AK5, PARVA, PSG4, AC087499.9, ACTA2, TMEM178A, COL16A1, RP11-566K19.11, OR2A13P, CACNG7, KRT81,
C2orf72, RP11-301M17.1, RP11-383G10.1, ACP7, SLC2A9, RP11-115L11.1, CCDC172, RP11-7G12.2, CTIF, RP11-561N12.5, MORN5, RP11-507D14.4, CFB, ATP2C1, B4GALT1, CYP2A7, RP11-652G5.2, FSCN2, COL6A1, RP11-548K12.4, CUX1, PPP4R4, BEND3P1, ZNF37CP, CCDC42
